Disease: language disorder
Species: Xenopus laevis
Database: Alliance of Genome Resources disease annotations
Description: A communication disorder that involves the processing of linguistic information.
Identifier: DOID:93
Synonyms: acquired language disorder; acquired language disorders; language disorders
Parent terms: is a communication disorder
Child terms with annotated genes: neurodevelopmental disorder with variable motor and speech impairment (2); Li-Takada-Miyake syndrome (2); neurodevelopmental disorder with thin corpus callosum, hypotonia, and absent language (2); dyslexia (9); Language Development Disorders (26)
Evidence codes: IEA electronic annotation

Associated genes (17):
- ankk1.L (ankyrin repeat and kinase domain containing 1 L homeolog): implicated via orthology, IEA based on ANKK1 (Hsa)
- arpc4.L (actin related protein 2/3 complex subunit 4 L homeolog): implicated via orthology, IEA based on ARPC4 (Hsa)
- arpc4.S (actin related protein 2/3 complex subunit 4 S homeolog): implicated via orthology, IEA based on ARPC4 (Hsa)
- cacna1i.L (calcium channel, voltage-dependent, T type, alpha 1I subunit L homeolog): implicated via orthology, IEA based on CACNA1I (Hsa)
- cacna1i.S (calcium channel, voltage-dependent, T type, alpha 1I subunit S homeolog): implicated via orthology, IEA based on CACNA1I (Hsa)
- cct3.S (chaperonin containing TCP1 subunit 3 S homeolog): implicated via orthology, IEA based on CCT3 (Hsa)
- drd2.L (dopamine receptor D2 L homeolog): implicated via orthology, IEA based on DRD2 (Hsa)
- drd2.S (dopamine receptor D2 S homeolog): implicated via orthology, IEA based on DRD2 (Hsa)
- foxp2.L (forkhead box P2 L homeolog): implicated via orthology, IEA based on FOXP2 (Hsa)
- foxp2.S (forkhead box P2 S homeolog): implicated via orthology, IEA based on FOXP2 (Hsa)
- gabbr1.L (gamma-aminobutyric acid (GABA) B receptor, 1 L homeolog): implicated via orthology, IEA based on GABBR1 (Hsa)
- gabbr1.S (gamma-aminobutyric acid (GABA) B receptor, 1 S homeolog): implicated via orthology, IEA based on GABBR1 (Hsa)
- gria2.L (glutamate receptor, ionotropic, AMPA 2 L homeolog): implicated via orthology, IEA based on GRIA2 (Hsa)
- gria2.S (glutamate receptor, ionotropic, AMPA 2 S homeolog): implicated via orthology, IEA based on GRIA2 (Hsa)
- taf8.S (TATA-box binding protein associated factor 8 S homeolog): implicated via orthology, IEA based on TAF8 (Hsa)
- ube4a.L (ubiquitination factor E4A L homeolog): implicated via orthology, IEA based on UBE4A (Hsa)
- ube4a.S (ubiquitination factor E4A S homeolog): implicated via orthology, IEA based on UBE4A (Hsa)

Further genes annotated to more specific terms (37):
cacna1c.L cacna1c.S chd3.L chd3.S cntnap2.L cntnap2.S dcdc2.L dcdc2.S dhx30.L dhx30.S dnaaf4.L drd4.L drd4.S eef1d.L eef1d.S fbxw7.L fbxw7.S foxp1.L foxp1.S gamt.L gamt.S gon4l.L gon4l.S med16.L med16.S
nav3.L nav3.S stim1.L stim1.S tanc2.L tanc2.S tiam1.L tiam1.S tm4sf20.L tm4sf20.S tnpo2.L tnpo2.S
